Organism: Homo sapiens
Source: KEA3, BioGRID 2021 library
Content: binding partners from BioGRID

Interacting proteins (1):
STAU1

Kinase: TRPM6 (transient receptor potential cation channel subfamily M member 6)
